regulation of endothelial cell proliferation
Homo sapiens, Harmonizome dataset GO Biological Process Annotations 2023

Any process that modulates the frequency, rate, or extent of endothelial cell proliferation. (Gene Ontology, GO_0001936)

Link: http://amigo.geneontology.org/amigo/term/GO_0001936
Set type: biological process
Association: gene-biological process associations from curated gene annotations
Measurement: association by literature curation

Genes (94):
- HMGB2 (high mobility group box 2)
- ECM1 (extracellular matrix protein 1)
- STAT5A (signal transducer and activator of transcription 5A)
- PTPRM (protein tyrosine phosphatase receptor type M)
- STAT1 (signal transducer and activator of transcription 1)
- SLC39A9 (solute carrier family 39 member 9)
- VASH2 (vasohibin 2)
- THBS1 (thrombospondin 1)
- VEGFA (vascular endothelial growth factor A)
- CDH13 (cadherin 13)
- VEGFC (vascular endothelial growth factor C)
- HIF1A (hypoxia inducible factor 1 subunit alpha)
- AKT3 (AKT serine/threonine kinase 3)
- WNT5A (Wnt family member 5A)
- TIE1 (tyrosine kinase with immunoglobulin like and EGF like domains 1)
- PRKD1 (protein kinase D1)
- EMC10 (ER membrane protein complex subunit 10)
- CNMD (chondromodulin)
- BMP2 (bone morphogenetic protein 2)
- SEMA5A (semaphorin 5A)
- LEP (leptin)
- AIMP1 (aminoacyl tRNA synthetase complex interacting multifunctional protein 1)
- BMPR2 (bone morphogenetic protein receptor type 2)
- TEK (TEK receptor tyrosine kinase)
- EGFL7 (EGF like domain multiple 7)
- NRAS (NRAS proto-oncogene, GTPase)
- KRIT1 (KRIT1 ankyrin repeat containing)
- RGCC (regulator of cell cycle)
- SYNJ2BP (synaptojanin 2 binding protein)
- FLT4 (fms related receptor tyrosine kinase 4)
- CAV2 (caveolin 2)
- BMP4 (bone morphogenetic protein 4)
- PDGFB (platelet derived growth factor subunit B)
- ITGB3 (integrin subunit beta 3)
- APOE (apolipoprotein E)
- GDF2 (growth differentiation factor 2)
- PDCL3 (phosducin like 3)
- VEGFD (vascular endothelial growth factor D)
- ALOX5 (arachidonate 5-lipoxygenase)
- ATP5IF1 (ATP synthase inhibitory factor subunit 1)
- THBS4 (thrombospondin 4)
- APOH (apolipoprotein H)
- PRL (prolactin)
- NELL1 (neural EGFL like 1)
- CNTN1 (contactin 1)
- ATP5F1A (ATP synthase F1 subunit alpha)
- NR4A1 (nuclear receptor subfamily 4 group A member 1)
- PRKD2 (protein kinase D2)
- VEGFB (vascular endothelial growth factor B)
- FGF2 (fibroblast growth factor 2)
- FUT2 (fucosyltransferase 2 (H blood group))
- NR2F2 (nuclear receptor subfamily 2 group F member 2)
- ACVRL1 (activin A receptor like type 1)
- PDCD6 (programmed cell death 6)
- PGF (placental growth factor)
- FGF16 (fibroblast growth factor 16)
- KDR (kinase insert domain receptor)
- CCL26 (C-C motif chemokine ligand 26)
- PIK3CD (phosphatidylinositol-4,5-bisphosphate 3-kinase catalytic subunit delta)
- EGR3 (early growth response 3)
- NRARP (NOTCH regulated ankyrin repeat protein)
- ZNF580 (zinc finger protein 580)
- CCL24 (C-C motif chemokine ligand 24)
- MYDGF (myeloid derived growth factor)
- SIRT1 (sirtuin 1)
- PLXNB3 (plexin B3)
- SORD (sorbitol dehydrogenase)
- VIP (vasoactive intestinal peptide)
- SULF1 (sulfatase 1)
- ANGPT1 (angiopoietin 1)
- ANG (angiogenin)
- AGGF1 (angiogenic factor with G-patch and FHA domains 1)
- PROX1 (prospero homeobox 1)
- EGF (epidermal growth factor)
- MEN1 (menin 1)
- PRKCA (protein kinase C alpha)
- ARNT (aryl hydrocarbon receptor nuclear translocator)
- FGF18 (fibroblast growth factor 18)
- HTR2B (5-hydroxytryptamine receptor 2B)
- TNMD (tenomodulin)
- FUT1 (fucosyltransferase 1 (H blood group))
- CCL11 (C-C motif chemokine ligand 11)
- SPARC (secreted protein acidic and cysteine rich)
- VASH1 (vasohibin 1)
- AKT1 (AKT serine/threonine kinase 1)
- PPP1R16B (protein phosphatase 1 regulatory subunit 16B)
- TNFSF12 (TNF superfamily member 12)
- LRG1 (leucine rich alpha-2-glycoprotein 1)
- GHRL (ghrelin and obestatin prepropeptide)
- NELL2 (neural EGFL like 2)
- NF1 (neurofibromin 1)
- TGFBR1 (transforming growth factor beta receptor 1)
- ATOH8 (atonal bHLH transcription factor 8)
- CAV1 (caveolin 1)
